Transcription factor: ZNF98 (zinc finger protein 98)
Species: Homo sapiens
Database: ChEA3 tissue library, muscle
Content: genes co-expressed with the factor in samples of this tissue

Co-expressed genes (300):
ALDH8A1, MTRNR2L6, MKRN5P, AGBL1, BMP2KL, HERC1, RP11-795J1.2, MTRNR2L4, PKD2L2, KCNRG, OSBPL10, RP11-777B9.5, RP11-259P15.4, RP11-18B3.2, RP11-229P13.2, PCDHGB8P, SALL4P7, CEP85L, AC096949.1, SRMP2, GTF2IRD2, RP11-115P21.1, RAB11FIP1P1, FANCC, CCL16,
RP11-107E21.1, VPS13A, MTRNR2L1, CPT2, PPM1L, MED13, C5AR2, DYRK1A, ZNF160, ASAH2B, ODAD1, APOC1P1, RP11-18B3.3, S1PR3, EPHA3, RALGAPA1, ADAM20, CD6, RICTOR, TPST2P1, KLHL24, SLC60A2, ZNF268, MAP4K1, CCDC39,
ADGRF2P, PDSS1P1, NPHP1, USF3, CAMSAP2, GREB1L, RP4-814D15.1, RNF115, MYO9A, CEP350, SLC2A3P2, BIRC6, SPPL2A, N4BP2L2, PCDHGA8, TCP11L2, ZNF780B, STON2, SIM1, RASSF9, RP11-1007J8.1, ZNF283, TSPYL6, VPS13D, METTL25,
RP11-329J18.4, MTRNR2L10, RP11-108M11.3, UBR2, MTRNR2L11, AKAP6, BMPR1A, ZBTB20, CEACAM22P, FSD1L, LNPEP, PTPN4, RP11-383J24.2, ICE2, RALGAPA1P1, SULT1C2, DNAH3, VPS13C, WDR7, TMEM131L, RP11-528A10.2, PHB1P12, UHRF2P1, SLC8A3, LARP4P,
SCAF8, BRWD1, RP11-1070B7.3, FLJ42102, CDKAL1, GPATCH2L, RP11-176H8.1, ICA1L, ATP8A1, ERBIN, B3GALNT2, EGF, ARHGEF12, AC003989.4, LRP1B, AC092641.2, RBBP4P1, COX5BP3, UBR5, RIF1, PTPRQ, ATG2B, JAK2, ABCC9, TOR3A,
ZNF774, SSH2, ANKAR, KANSL1L, AKAP9, HELZ, RP3-453I5.2, ROCK2, KRT18P31, TNKS2, SLCO5A1, RP11-211A18.1, TULP4, MSANTD1, APC, GPR18, AC006978.6, AC006994.1, RTTN, DDX50P1, AL353662.1, CLASP1, SLC25A16, CH17-472G23.4, VPS26BP1,
RP11-454F8.2, GAS2, RP11-57K17.1, DMD, VEZT, XPO4, MDN1, PTGR3, PIAS2, VPS8, RPL12P20, AMOTL1, CLNS1AP1, DOP1A, TATDN2P3, ZFX, YBX1P3, SPAG9, HECTD1, ZNF790, HOGA1, SLC52A1, AC094019.4, TMEM145, RP11-15J10.8,
RP11-175B9.2, BEST3, SMG1P4, SP4, SPATA31G1, MLANA, PPP1R9A, NHLRC2, RALGAPA2, USP54, NAA25, RP11-339B9.1, USP24, ESR1, ATAD2B, AC018463.4, BRD10, IHO1, BAZ2B, ZNF385D, FBXW7, ZNF772, AC121251.1, P2RX5-TAX1BP3, PPARGC1B,
SPG11, AC073850.6, SNX29P2, OVCH2, ENPEP, ITGAD, MED13L, HOOK3, PCM1, ZNF546, NUP210L, MGA, RELL1, SMG1P5, SYNE1, ABCB4, RP11-613M10.8, PNPT1P1, HTT, XIAP, HIPK3, KY, CRELD2, ZNF407, RP11-673D15.8,
PRKAA2, USP47, IKZF2, RMND5A, RP11-1023L17.1, RAPGEF6, F8, MSH4, SNX13, PCDHGB9P, AGTPBP1, ADRB2, MTR, PEX13, STRN3, UNC13B, PZP, MYCBP2, ZNF543, ARGFXP1, RP11-1029M24.4, DPH6, NCOA2, SLC25A6P5, TOGARAM1,
RP11-9J18.1, AC013474.4, CPEB4, ZBTB37, GABPB2, AGBL3, RP11-551L14.4, ZNF235, KRT18P60, AC068724.1, EIF4E2P1, ARHGAP10, RP11-93L14.1, AC128677.3, GUSBP1, CSNK1G2P1, RBM22P1, NDUFB4P2, ENDOD1, ZNF844, USP34, ATP1A4, SACS, PTPDC1, PCDHGA9,
PRELID1P3, FNIP1, MAP3K4, RP11-528A10.1, DMXL1, ANO5, ZNF264, KRT8P44, IL27RA, PCDHGA6, PWWP2AP1, CHD9, INPP4B, GTF2IP11, CEP192, RPL21P50, PARD3, DDI2, NEK10, ETF1P2, GS1-115G20.2, ELF2, KALRN, SMAD4, NOL9
